# C15

Organism: Drosophila melanogaster
Source: TFLink, small-scale evidence

Targets (1):
- bab2 (bric a brac 2): electrophoretic mobility shift assay [REDfly]; PMID 20965965, 28394894
